Adenocarcinoma, Clear Cell
Homo sapiens, Enrichr library DisGeNET

Set type: genes associated with a disease
Resource: https://www.disgenet.org

Genes (112):
- ACTN4 (actinin alpha 4)
- SLC2A4 (solute carrier family 2 member 4)
- PPM1D (protein phosphatase, Mg2+/Mn2+ dependent 1D)
- MLH1 (mutL homolog 1)
- ANXA4 (annexin A4)
- ERBB2 (erb-b2 receptor tyrosine kinase 2)
- WT1-AS (WT1 antisense RNA)
- GLO1 (glyoxalase I)
- SEMA6A (semaphorin 6A)
- PTEN (phosphatase and tensin homolog)
- PIK3CA (phosphatidylinositol-4,5-bisphosphate 3-kinase catalytic subunit alpha)
- MIR29B2 (microRNA 29b-2)
- BRCA2 (BRCA2 DNA repair associated)
- KLHL1 (kelch like family member 1)
- VEGFA (vascular endothelial growth factor A)
- PIK3CG (phosphatidylinositol-4,5-bisphosphate 3-kinase catalytic subunit gamma)
- SERPINE1 (serpin family E member 1)
- MIR29B1 (microRNA 29b-1)
- VHL (von Hippel-Lindau tumor suppressor)
- MAD2L2 (mitotic arrest deficient 2 like 2)
- CD47 (CD47 molecule)
- MDM2 (MDM2 proto-oncogene)
- EGFR (epidermal growth factor receptor)
- PTK2B (protein tyrosine kinase 2 beta)
- ZFP42 (ZFP42 zinc finger protein)
- BARD1 (BRCA1 associated RING domain 1)
- IL6 (interleukin 6)
- MAP2K1 (mitogen-activated protein kinase kinase 1)
- PIK3CB (phosphatidylinositol-4,5-bisphosphate 3-kinase catalytic subunit beta)
- VCAN (versican)
- ALDH1A1 (aldehyde dehydrogenase 1 family member A1)
- BCL2 (BCL2 apoptosis regulator)
- SYCE1L (synaptonemal complex central element protein 1 like)
- HNF1B (HNF1 homeobox B)
- LNPEP (leucyl and cystinyl aminopeptidase)
- NFKB1 (nuclear factor kappa B subunit 1)
- SDC1 (syndecan 1)
- PTHLH (parathyroid hormone like hormone)
- UGT1A (UDP glucuronosyltransferase family 1 member A complex locus)
- FUT4 (fucosyltransferase 4)
- TFAM (transcription factor A, mitochondrial)
- FSTL1 (follistatin like 1)
- SP1 (Sp1 transcription factor)
- LIMS1 (LIM zinc finger domain containing 1)
- MUC16 (mucin 16, cell surface associated)
- KDM5C (lysine demethylase 5C)
- PEA15 (proliferation and apoptosis adaptor protein 15)
- APPBP2 (amyloid beta precursor protein binding protein 2)
- MTOR (mechanistic target of rapamycin kinase)
- GPC3 (glypican 3)
- SLC29A1 (solute carrier family 29 member 1 (Augustine blood group))
- TSC1 (TSC complex subunit 1)
- NEU3 (neuraminidase 3)
- MAML2 (mastermind like transcriptional coactivator 2)
- AKT1 (AKT serine/threonine kinase 1)
- ARID1A (AT-rich interaction domain 1A)
- MET (MET proto-oncogene, receptor tyrosine kinase)
- AKR1C1 (aldo-keto reductase family 1 member C1)
- HAGH (hydroxyacylglutathione hydrolase)
- HIF1A (hypoxia inducible factor 1 subunit alpha)
- BTG3 (BTG anti-proliferation factor 3)
- REXO1 (RNA exonuclease 1 homolog)
- ABCB1 (ATP binding cassette subfamily B member 1)
- IGF1 (insulin like growth factor 1)
- IL2RA (interleukin 2 receptor subunit alpha)
- CDC73 (cell division cycle 73)
- ATF1 (activating transcription factor 1)
- SLC39A11 (solute carrier family 39 member 11)
- PPP1R13L (protein phosphatase 1 regulatory subunit 13 like)
- BRAF (B-Raf proto-oncogene, serine/threonine kinase)
- KDM6A (lysine demethylase 6A)
- C12orf75 (chromosome 12 open reading frame 75)
- CDCP1 (CUB domain containing protein 1)
- CREB1 (cAMP responsive element binding protein 1)
- CTNNB1 (catenin beta 1)
- MMP16 (matrix metallopeptidase 16)
- ZNF217 (zinc finger protein 217)
- IL6R (interleukin 6 receptor)
- NBR1 (NBR1 autophagy cargo receptor)
- LGALS9 (galectin 9)
- BAG3 (BAG cochaperone 3)
- ABCC2 (ATP binding cassette subfamily C member 2)
- RRM2 (ribonucleotide reductase regulatory subunit M2)
- TP53 (tumor protein p53)
- GNAI2 (G protein subunit alpha i2)
- EWSR1 (EWS RNA binding protein 1)
- PTGS2 (prostaglandin-endoperoxide synthase 2)
- RRM1 (ribonucleotide reductase catalytic subunit M1)
- CTLA4 (cytotoxic T-lymphocyte associated protein 4)
- FLCN (folliculin)
- PPP2R1A (protein phosphatase 2 scaffold subunit Aalpha)
- MUC1 (mucin 1, cell surface associated)
- SETD2 (SET domain containing 2, histone lysine methyltransferase)
- PIK3CD (phosphatidylinositol-4,5-bisphosphate 3-kinase catalytic subunit delta)
- CAPN1 (calpain 1)
- POU5F1 (POU class 5 homeobox 1)
- CRP (C-reactive protein)
- GPX3 (glutathione peroxidase 3)
- ABCF2 (ATP binding cassette subfamily F member 2)
- SERPINA7 (serpin family A member 7)
- SLC25A45 (solute carrier family 25 member 45)
- TERT (telomerase reverse transcriptase)
- PTH (parathyroid hormone)
- KNG1 (kininogen 1)
- RASSF1 (Ras association domain family member 1)
- SPP1 (secreted phosphoprotein 1)
- MSH2 (mutS homolog 2)
- CSTB (cystatin B)
- INHBA (inhibin subunit beta A)
- MIR21 (microRNA 21)
- NAPSA (napsin A aspartic peptidase)
- EGF (epidermal growth factor)
